microRNA set: RP11-473M20.7
Species: Homo sapiens
Database: miEAA, NPInter mature

microRNAs (17):
hsa-miR-106a-3p, hsa-miR-149-3p, hsa-miR-3064-3p, hsa-miR-329-3p, hsa-miR-378a-5p, hsa-miR-378b, hsa-miR-378c, hsa-miR-378d, hsa-miR-378e, hsa-miR-378f, hsa-miR-378h, hsa-miR-378i, hsa-miR-422a, hsa-miR-615-3p, hsa-miR-6504-3p, hsa-miR-744-3p, hsa-miR-874-3p
